cytoplasmic microtubule (GO:0005881)
Mus musculus, miEAA, GO Annotations indirect mature

microRNAs (121):
mmu-miR-876-3p, mmu-miR-30e-5p, mmu-miR-665-3p, mmu-miR-143-5p, mmu-miR-301b-3p, mmu-miR-30b-5p, mmu-miR-9-5p, mmu-miR-200a-3p, mmu-miR-140-5p, mmu-let-7a-5p, mmu-miR-3473c, mmu-let-7e-5p, mmu-miR-449c-5p, mmu-miR-706, mmu-miR-30d-5p, mmu-miR-804, mmu-miR-544-5p, mmu-miR-758-3p, mmu-miR-24-3p, mmu-miR-96-5p, mmu-miR-466d-3p, mmu-let-7f-5p, mmu-miR-511-3p, mmu-let-7i-5p, mmu-miR-192-5p,
mmu-miR-709, mmu-miR-17-5p, mmu-miR-3473a, mmu-let-7b-5p, mmu-miR-298-5p, mmu-miR-30a-5p, mmu-miR-30c-5p, mmu-miR-200b-3p, mmu-miR-34a-5p, mmu-miR-29a-3p, mmu-miR-669f-3p, mmu-miR-677-5p, mmu-miR-34c-5p, mmu-miR-324-3p, mmu-miR-322-5p, mmu-let-7c-5p, mmu-miR-128-3p, mmu-miR-129-1-3p, mmu-miR-362-3p, mmu-miR-466a-3p, mmu-miR-1912-3p, mmu-miR-1907, mmu-miR-139-5p, mmu-let-7g-5p, mmu-miR-5119,
mmu-miR-384-5p, mmu-miR-182-5p, mmu-miR-340-5p, mmu-miR-741-3p, mmu-miR-497a-5p, mmu-miR-1946b, mmu-miR-15a-5p, mmu-miR-215-5p, mmu-miR-181a-5p, mmu-miR-1195, mmu-miR-5114, mmu-miR-223-3p, mmu-miR-329-3p, mmu-miR-1946a, mmu-miR-101b-3p, mmu-miR-466b-3p, mmu-miR-759, mmu-miR-362-5p, mmu-miR-136-5p, mmu-miR-290a-5p, mmu-miR-3089-5p, mmu-miR-205-5p, mmu-miR-195a-5p, mmu-miR-882, mmu-miR-26a-5p,
mmu-miR-3106-5p, mmu-miR-1961, mmu-miR-202-3p, mmu-miR-1193-5p, mmu-miR-713, mmu-miR-185-5p, mmu-miR-203-3p, mmu-miR-379-5p, mmu-miR-1839-3p, mmu-let-7d-5p, mmu-miR-1896, mmu-miR-292a-5p, mmu-miR-363-5p, mmu-miR-15b-5p, mmu-miR-208a-5p, mmu-miR-16-5p, mmu-miR-484, mmu-miR-129-5p, mmu-miR-5135, mmu-miR-547-3p, mmu-miR-449b, mmu-miR-126a-5p, mmu-miR-144-3p, mmu-miR-7b-5p, mmu-miR-29c-3p,
mmu-miR-31-5p, mmu-miR-29b-3p, mmu-miR-466p-3p, mmu-miR-1199-5p, mmu-miR-546, mmu-miR-377-3p, mmu-miR-98-5p, mmu-miR-124-3p, mmu-miR-449a-5p, mmu-miR-138-5p, mmu-miR-3082-5p, mmu-miR-19b-3p, mmu-miR-541-5p, mmu-miR-466c-3p, mmu-miR-466l-3p, mmu-miR-149-5p, mmu-miR-129-2-3p, mmu-miR-101a-3p, mmu-miR-34b-5p, mmu-miR-384-3p, mmu-miR-425-5p
